microRNA: gga-miR-12211-3p
Species: Gallus gallus
Database: miRDB v6.0
Method: targets predicted by MirTarget, scored from 50 to 100; a score above 80 is most likely real

Predicted targets, score 80 to 90 (38):
AAR2, ABCC6, ANKRD16, BATF3, BMP4, BROX, CDKL5, CKAP2, ETNK1, GDF10, GRIA2, GSG1, HEATR5B, INIP, LOC422929, LRP11, LRRC28, LYPD2, MNAT1, NIPA1, NOCT, NUP214, PAPLN, PCMTD1, PPP1R8,
PRPS2, PSMC3, PTPRM, RHOA, SLC37A3, SLC38A9, SLF1, SMNDC1, SNCAIP, TMPRSS3, TTC3, ZC3H12A, ZNF800

Predicted targets, score 90 to 100 (15):
- AMMECR1L (AMMECR1 like)
- ATP10D (ATPase phospholipid transporting 10D (putative))
- CADM2 (cell adhesion molecule 2)
- CCDC88A (coiled-coil domain containing 88A)
- EVC2 (EvC ciliary complex subunit 2)
- FRK (fyn related Src family tyrosine kinase)
- GLO1 (glyoxalase I)
- IGBP1 (immunoglobulin (CD79A) binding protein 1)
- LOC418421 (suppressor of tumorigenicity 14 protein homolog)
- LTK (leukocyte receptor tyrosine kinase)
- NHSL1 (NHS like 1)
- PLP1 (proteolipid protein 1)
- RBM17 (RNA binding motif protein 17)
- SVOPL (SVOP like)
- TSG101 (tumor susceptibility gene 101)

Transcript models since retired from RefSeq, score 80 or more (27):
XM_015277572, XM_015278284, XM_015283683, XM_415171, XM_015291341, XM_015282595, XM_003641637, XM_015277954, XM_416397, XM_015297705, XM_015291502, XM_015279011, XM_419717, XM_004938296, XM_015297731, XM_015273666, XM_015285532, XM_015297700, XM_015297738, XM_015284195, XM_015300051, XM_004942757, XM_015289675, XM_004942758, XM_015299236,
XM_015289673, XM_015283838
